ALG13 (Saccharomyces cerevisiae): relations recorded in curated interaction databases

ALG13 interacts with ALG14 (IntAct/BioGRID) [PMID 16100110, 16100113, 18809682, 19129246, 22061998]; NAB2 (BioGRID) [PMID 19840948]; SSA1 (IntAct) [PMID 19536198]; SSA2 (IntAct) [PMID 19536198].
ALG13 is in a complex with ALG14 (IntAct) [PMID 14681455, 16100110].